# 6-phosphofructo-2-kinase activity

Organism: Dictyostelium discoideum
Source: Gene Ontology annotations
Aspect: molecular function
Evidence codes: IBA biological aspect of ancestor; IEA electronic annotation

Catalysis of the reaction: beta-D-fructose 6-phosphate + ATP = beta-D-fructose 2,6-bisphosphate + ADP + 2 H+.

Genes annotated directly (2):
- DDB_G0276253 (hypothetical protein): enables, IEA; IBA
- DDB_G0282759 (hypothetical protein): enables, IEA; IBA

Identifier: GO:0003873
Parent terms: is a phosphofructokinase activity
